Organism: Homo sapiens
Source: miEAA, GO Annotations indirect mature

microRNAs (149):
hsa-miR-1-3p, hsa-miR-1199-3p, hsa-miR-1205, hsa-miR-1207-5p, hsa-miR-1226-5p, hsa-miR-124-3p, hsa-miR-1252-5p, hsa-miR-125a-5p, hsa-miR-125b-5p, hsa-miR-1266-5p, hsa-miR-127-5p, hsa-miR-1286, hsa-miR-1292-3p, hsa-miR-133b, hsa-miR-15b-5p, hsa-miR-17-3p, hsa-miR-17-5p, hsa-miR-185-3p, hsa-miR-1908-3p, hsa-miR-1909-3p, hsa-miR-194-5p, hsa-miR-196a-5p, hsa-miR-210-3p, hsa-miR-3064-3p, hsa-miR-3065-5p,
hsa-miR-30a-5p, hsa-miR-3127-3p, hsa-miR-3144-5p, hsa-miR-3163, hsa-miR-3178, hsa-miR-3184-5p, hsa-miR-3187-3p, hsa-miR-324-3p, hsa-miR-329-5p, hsa-miR-340-5p, hsa-miR-3529-3p, hsa-miR-3648, hsa-miR-3691-3p, hsa-miR-3714, hsa-miR-374a-5p, hsa-miR-378a-3p, hsa-miR-3910, hsa-miR-3928-5p, hsa-miR-3934-3p, hsa-miR-423-5p, hsa-miR-4319, hsa-miR-4435, hsa-miR-4440, hsa-miR-4442, hsa-miR-4457,
hsa-miR-4467, hsa-miR-4476, hsa-miR-4477b, hsa-miR-4480, hsa-miR-4486, hsa-miR-4492, hsa-miR-4498, hsa-miR-4505, hsa-miR-4508, hsa-miR-4518, hsa-miR-4529-5p, hsa-miR-455-3p, hsa-miR-4688, hsa-miR-4698, hsa-miR-4701-5p, hsa-miR-4707-3p, hsa-miR-4721, hsa-miR-4722-5p, hsa-miR-4732-3p, hsa-miR-4736, hsa-miR-4743-5p, hsa-miR-4751, hsa-miR-4763-3p, hsa-miR-4786-3p, hsa-miR-486-3p,
hsa-miR-5001-5p, hsa-miR-506-3p, hsa-miR-542-5p, hsa-miR-548a-5p, hsa-miR-548ab, hsa-miR-548ad-5p, hsa-miR-548ae-5p, hsa-miR-548ak, hsa-miR-548am-5p, hsa-miR-548ap-5p, hsa-miR-548aq-5p, hsa-miR-548ar-5p, hsa-miR-548as-5p, hsa-miR-548au-5p, hsa-miR-548ay-5p, hsa-miR-548az-5p, hsa-miR-548b-5p, hsa-miR-548bb-5p, hsa-miR-548c-5p, hsa-miR-548d-5p, hsa-miR-548h-5p, hsa-miR-548i, hsa-miR-548j-5p, hsa-miR-548n, hsa-miR-548o-5p,
hsa-miR-548s, hsa-miR-548t-5p, hsa-miR-548w, hsa-miR-548y, hsa-miR-5582-5p, hsa-miR-559, hsa-miR-5787, hsa-miR-588, hsa-miR-604, hsa-miR-605-3p, hsa-miR-6076, hsa-miR-6089, hsa-miR-615-3p, hsa-miR-624-3p, hsa-miR-647, hsa-miR-657, hsa-miR-659-5p, hsa-miR-670-5p, hsa-miR-671-5p, hsa-miR-6721-5p, hsa-miR-6722-3p, hsa-miR-6734-3p, hsa-miR-6743-5p, hsa-miR-6756-3p, hsa-miR-6758-5p,
hsa-miR-6762-3p, hsa-miR-6762-5p, hsa-miR-6781-5p, hsa-miR-6797-3p, hsa-miR-6798-5p, hsa-miR-6806-3p, hsa-miR-6808-5p, hsa-miR-6830-5p, hsa-miR-6845-5p, hsa-miR-6854-5p, hsa-miR-6856-5p, hsa-miR-6869-3p, hsa-miR-6876-5p, hsa-miR-6888-5p, hsa-miR-6893-5p, hsa-miR-7108-3p, hsa-miR-762, hsa-miR-7856-5p, hsa-miR-802, hsa-miR-8063, hsa-miR-873-5p, hsa-miR-92a-3p, hsa-miR-92b-3p, hsa-miR-940

microRNA set: poly-pyrimidine tract binding (GO:0008187)
